Organism: Mus musculus
Source: miEAA, GO Annotations indirect mature

microRNAs (6):
mmu-miR-342-3p, mmu-miR-9-5p, mmu-miR-181a-5p, mmu-miR-362-3p, mmu-miR-377-3p, mmu-miR-329-3p

microRNA set: regulation of protein localization to cell-cell junction (GO:0150106)
